Endothelial cells, Lacrimal gland
Mus musculus, singleCellBase

Papers: Defining epithelial cell dynamics and lineage relationships in the developing lacrimal gland
Tissue: Lacrimal gland

Markers, PMID 28576768 (5):
Cav1, Sparcl1, Igfbp7, Pecam1, Esam

Markers, PMID 28576768 (2):
Cav1, Esam
